Disease: infantile onset multisystem autoimmune disease 5
Species: Xenopus tropicalis
Database: Alliance of Genome Resources disease annotations
Description: An infantile onset multisystem autoimmune disease characterized predominantly by neonatal-onset type 1 diabetes mellitus due to complete insulin deficiency that has material basis in homozygous mutation in the PDL1 gene on chromosome 9p24.
Identifier: DOID:0061164
Parent terms: is a autosomal recessive disease; is a infantile onset multisystem autoimmune disease
Evidence codes: IEA electronic annotation

Associated genes (1):
- cd274 (CD274 molecule): implicated via orthology, IEA based on CD274 (Hsa)
